Organism: Homo sapiens
Source: miEAA, NPInter mature

microRNAs (37):
- hsa-miR-103a-2-5p
- hsa-miR-139-3p
- hsa-miR-146a-3p
- hsa-miR-146b-5p
- hsa-miR-15b-5p
- hsa-miR-16-1-3p
- hsa-miR-186-3p
- hsa-miR-195-3p
- hsa-miR-212-5p
- hsa-miR-25-3p
- hsa-miR-29a-5p
- hsa-miR-29b-2-5p
- hsa-miR-3167
- hsa-miR-320b
- hsa-miR-320c
- hsa-miR-320d
- hsa-miR-330-3p
- hsa-miR-335-3p
- hsa-miR-363-5p
- hsa-miR-367-3p
- hsa-miR-376c-3p
- hsa-miR-424-5p
- hsa-miR-425-5p
- hsa-miR-4429
- hsa-miR-485-3p
- hsa-miR-493-5p
- hsa-miR-497-3p
- hsa-miR-503-3p
- hsa-miR-532-3p
- hsa-miR-539-3p
- hsa-miR-582-3p
- hsa-miR-6835-3p
- hsa-miR-7153-5p
- hsa-miR-876-5p
- hsa-miR-877-3p
- hsa-miR-92a-1-5p
- hsa-miR-92b-3p

microRNA set: NONHSAG053180
